# U6 snRNA 2'-O-ribose methyltransferase activity

Organism: Rattus norvegicus
Source: Gene Ontology annotations
Aspect: molecular function
Evidence codes: IEA electronic annotation; ISS sequence or structural similarity

Catalysis of the reaction: S-adenosyl-L-methionine + U6 snRNA = S-adenosyl-L-homocysteine + U6 containing a 3'-terminal 2'-O-methylnucleotide + H+.

Genes annotated directly (1):
- Fbl (fibrillarin rRNA 2'-O-methyltransferase): enables, ISS; IEA

Identifier: GO:0180021
Parent terms: is a small RNA 2'-O-ribose methyltransferase activity
